Organism: Rattus norvegicus
Source: Gene Ontology annotations
Aspect: biological process
Evidence codes: IBA biological aspect of ancestor; IEA electronic annotation; ISO sequence orthology; ISS sequence or structural similarity

Genes annotated directly (6):
- Gdf1 (growth differentiation factor 1): involved in, IEA
- Pemt (phosphatidylethanolamine N-methyltransferase): acts upstream of or within, ISO
- Sgms1: involved in, ISS; IBA; IEA; ISO
- Sgms2: acts upstream of or within, ISO | involved in, IBA; ISO
- Sptlc1 (serine palmitoyltransferase, long chain base subunit 1): acts upstream of or within, ISO | involved in, IEA; ISO
- Sptlc2 (serine palmitoyltransferase, long chain base subunit 2): acts upstream of or within, ISO | involved in, ISO

Genes annotated directly: involved in, ISO (6):
- Abca8 (ATP binding cassette subfamily A member 8)
- Cers1 (ceramide synthase 1)
- Cers4 (ceramide synthase 4)
- Cers5 (ceramide synthase 5)
- Degs1 (delta(4)-desaturase, sphingolipid 1)
- Vapa (VAMP associated protein A)

Genes annotated directly: involved in, IEA; ISO (4):
Osbp, Cert1, Sptssa, Kdsr

GO term: sphingomyelin biosynthetic process
The chemical reactions and pathways resulting in the formation of sphingomyelin, N-acyl-4-sphingenyl-1-O-phosphorylcholine.
Identifier: GO:0006686
Synonyms: sphingomyelin anabolism; sphingomyelin biosynthesis; sphingomyelin formation; sphingomyelin synthesis
Parent terms: is a sphingomyelin metabolic process; is a phospholipid biosynthetic process; is a sphingolipid biosynthetic process
